Relations of Homo sapiens CHMP4A in curated interaction databases, through Pathway Commons

CHMP4A interacts with ABHD17A (BioGRID) [PMID 33961781]; ADSS2 (BioGRID) [PMID 22863883]; ANKFY1 (BioGRID) [PMID 35831314]; ARL6IP6 (IntAct/BioGRID) [PMID 28514442, 33961781]; BROX (IntAct/DIP) [PMID 22484091]; BTF3 (BioGRID) [PMID 33644029]; C11orf65 (BioGRID) [PMID 33961781]; CC2D1A (IntAct/BioGRID/HPRD) [PMID 16730941]; CDCA3 (IntAct/BioGRID) [PMID 28514442, 33961781]; CDK13 (IntAct/BioGRID/HPRD) [PMID 16730941]; CHMP1A (BioGRID) [PMID 35831314]; CHMP2A (BioGRID) [PMID 35831314]; CHMP2B (BioGRID) [PMID 35831314]; CHMP3 (BioGRID) [PMID 14505570, 35831314]; CHMP4B (IntAct/BioGRID) [PMID 16730941, 32296183, 35831314]; CHMP4C (BIND/BioGRID) [PMID 14505570, 35831314]; CHMP5 (IntAct/BioGRID/HPRD) [PMID 16730941, 26344197, 35831314]; CHMP6 (BIND) [PMID 14505570]; CHMP7 (IntAct) [PMID 16856878]; CHRAC1 (BioGRID) [PMID 22863883]; CORO7 (BioGRID) [PMID 35831314]; COX15 (IntAct/BioGRID) [PMID 29128334]; CPNE7 (BioGRID) [PMID 33961781]; DAXX (BioGRID) [PMID 33961781]; DCK (BioGRID) [PMID 22863883].
CHMP4A interacts with EFHD2 (BioGRID) [PMID 22863883]; EGFR (BioGRID) [PMID 23477725]; EIF6 (BioGRID) [PMID 26344197]; ETS1 (IntAct) [PMID 20195357]; F2R (BioGRID) [PMID 22547407]; FCGR2A (BioGRID) [PMID 33961781]; FOXR2 (BioGRID) [PMID 33961781]; FSD1 (BioGRID) [PMID 33961781]; FYTTD1 (BioGRID) [PMID 33961781]; GAK (IntAct/BioGRID) [PMID 26496610]; HNF4A (BIND) [PMID 14988562]; HOXC4 (BioGRID) [PMID 33961781]; HSPA2 (BioGRID) [PMID 33961781]; HSPE1 (BioGRID) [PMID 22863883]; IDH1 (BioGRID) [PMID 22863883]; KIF20A (BioGRID) [PMID 31586073]; MYCN (BioGRID) [PMID 35013218]; NFYA (IntAct/BioGRID) [PMID 28514442, 33961781]; NKD2 (BioGRID) [PMID 33961781]; NTAQ1 (IntAct/BioGRID) [PMID 32296183]; NUP205 (BioGRID) [PMID 35831314]; NUTF2 (IntAct/BioGRID) [PMID 32296183]; OR2K2 (BioGRID) [PMID 33961781]; PDCD6IP (BIND/IntAct/DIP/BioGRID/HPRD) [PMID 14505569, 14505570, 14678797, 17350572, 18511562, 18641129 and 1 more]; PDZD8 (BioGRID) [PMID 35271311].
CHMP4A interacts with PPIA (BioGRID) [PMID 14505569]; RANBP1 (BioGRID) [PMID 22863883]; RBBP7 (BioGRID) [PMID 22863883]; RCN1 (BioGRID) [PMID 22863883]; RDH12 (BioGRID) [PMID 33961781]; RHOG (IntAct) [PMID 33513601]; RWDD2B (BioGRID) [PMID 33961781]; SELENOF (BioGRID) [PMID 35831314]; SLC25A32 (BioGRID) [PMID 33961781]; SMARCB1 (BioGRID) [PMID 26344197]; SOX2 (BioGRID) [PMID 33961781]; STAMBP (IntAct/BioGRID) [PMID 16730941, 17711858]; SYT17 (IntAct/BioGRID/HPRD) [PMID 16189514, 16730941, 25416956, 31515488, 32296183]; TALDO1 (BioGRID) [PMID 22863883]; TAS2R41 (BioGRID) [PMID 33961781]; TBX5 (BioGRID) [PMID 35182466]; TFG (IntAct/BioGRID) [PMID 26496610]; TNPO3 (IntAct) [PMID 16730941]; TSC22D1 (IntAct) [PMID 34681573]; TTC19 (IntAct/BioGRID/HPRD) [PMID 16730941]; UGGT1 (BioGRID) [PMID 35831314]; USP15 (BioGRID) [PMID 33378683]; USP54 (IntAct) [PMID 19302785]; VAX2 (IntAct/BioGRID) [PMID 28514442, 33961781]; VPS4A (BIND/IntAct/BioGRID/HPRD) [PMID 12860994, 14505569, 14505570, 16730941].
CHMP4A interacts with VPS4B (BioGRID) [PMID 22939629]; VTA1 (BioGRID) [PMID 33961781]; ZBTB2 (BioGRID) [PMID 33961781]; ZRANB1 (BioGRID) [PMID 35944360].
CHMP4A is in a complex with CHMP1A (IntAct/CORUM) [PMID 14519844, 14681455, 24034610, 24456136, 25150593, 26775243]; CHMP1B (IntAct/CORUM) [PMID 14519844, 14681455, 24034610, 24456136, 25150593, 26775243]; CHMP2A (IntAct/CORUM) [PMID 14519844, 14681455, 24034610, 24456136, 25150593, 26775243]; CHMP2B (IntAct/CORUM) [PMID 14519844, 14681455, 24034610, 24456136, 25150593, 26775243]; CHMP3 (IntAct/CORUM) [PMID 14519844, 14681455, 24034610, 24456136, 25150593, 26775243]; CHMP4B (IntAct/CORUM) [PMID 14519844, 14681455, 24034610, 24456136, 25150593, 26775243]; CHMP4C (IntAct/CORUM) [PMID 14519844, 14681455, 24034610, 24456136, 25150593, 26775243]; CHMP5 (IntAct/CORUM) [PMID 14519844, 14681455, 24034610, 24456136, 25150593, 26775243]; CHMP6 (IntAct/CORUM) [PMID 14519844, 14681455, 24034610, 24456136, 25150593, 26775243]; CHMP7 (IntAct) [PMID 14681455, 24034610, 24456136, 25150593, 26775243].